Recognition Of DNA Damage By PCNA-containing Replication Complex R-HSA-110314
Homo sapiens, Enrichr library Reactome 2022

Set type: genes taking part in a curated pathway
Resource: https://reactome.org/download-data

Genes (30):
- UBC (ubiquitin C)
- RFC2 (replication factor C subunit 2)
- POLD3 (DNA polymerase delta 3, accessory subunit)
- POLR1A (RNA polymerase I subunit A)
- RFC3 (replication factor C subunit 3)
- PCNA (proliferating cell nuclear antigen)
- WDR48 (WD repeat domain 48)
- POLE4 (DNA polymerase epsilon 4, accessory subunit)
- POLE2 (DNA polymerase epsilon 2, accessory subunit)
- UBA52 (ubiquitin A-52 residue ribosomal protein fusion product 1)
- RBX1 (ring-box 1)
- POLD4 (DNA polymerase delta 4, accessory subunit)
- UBB (ubiquitin B)
- DTL (denticleless E3 ubiquitin protein ligase adapter)
- POLE3 (DNA polymerase epsilon 3, accessory subunit)
- RPA3 (replication protein A3)
- USP1 (ubiquitin specific peptidase 1)
- POLE (DNA polymerase epsilon, catalytic subunit)
- POLR1B (RNA polymerase I subunit B)
- POLD1 (DNA polymerase delta 1, catalytic subunit)
- RPS27A (ribosomal protein S27a)
- RAD18 (RAD18 E3 ubiquitin protein ligase)
- SLC19A1 (solute carrier family 19 member 1)
- POLD2 (DNA polymerase delta 2, accessory subunit)
- RFC5 (replication factor C subunit 5)
- CUL4B (cullin 4B)
- CUL4A (cullin 4A)
- RFC4 (replication factor C subunit 4)
- DDB1 (damage specific DNA binding protein 1)
- UBE2B (ubiquitin conjugating enzyme E2 B)
